Organism: Xenopus tropicalis
Source: Gene Ontology annotations
Aspect: molecular function
Evidence codes: IEA electronic annotation

Genes annotated directly (2):
- ugdh: enables, IEA
- ugdhl: enables, IEA

GO term: UDP-glucose 6-dehydrogenase activity
Catalysis of the reaction: H2O + 2 NAD+ + UDP-alpha-D-glucose = 3 H+ + 2 NADH + UDP-alpha-D-glucuronate.
Identifier: GO:0003979
Parent terms: is a oxidoreductase activity, acting on the CH-OH group of donors, NAD or NADP as acceptor
